Organism: Caenorhabditis elegans
Source: Alliance of Genome Resources curated wild-type expression

Genes expressed here (3):
- cog-1 (Homeobox domain-containing protein): (Nematoda Life Stage, in situ reporter) PMID:12482710
- lin-17 (Frizzled-4): (Nematoda Life Stage, in situ reporter) PMID:8804313
- mab-5 (Homeobox protein mab-5): (Nematoda Life Stage, immunohistochemistry) PMID:8103754

Structure: P11.ppp
Hypodermis associated with hook sensillum of male, contains nucleus P11.ppp
Identifier: WBbt:0004372
Parent terms: is a hook hypodermal cell
